Organism: Caenorhabditis elegans
Source: WormBase anatomy annotations
Further genes annotated only to more specific terms: 375

Genes expressed here (8):
- aak-2 (5'-AMP-activated protein kinase catalytic subunit alpha-2): WBPaper00044832
- aakg-4 (CBS domain-containing protein): WBPaper00044832
- adt-2 (A disintegrin and metalloproteinase with thrombospondin motifs adt-2;Peptidase M12B domain-containing protein): WBPaper00038069
- igdb-2 (Ig-like and fibronectin type-III domain-containing protein 2): WBPaper00052900
- pezo-1 (Piezo-type mechanosensitive ion channel component 1): WBPaper00062438
- snf-12 (Sodium-dependent transporter snf-12): WBPaper00038424
- tba-9 (Tubulin alpha chain): WBPaper00036195
- tbb-4 (Tubulin beta-4 chain): WBPaper00036195

Genes expressed here: enriched, WBPaper00061340 (298):
cepr-104.2, sym-2, clc-7, hlh-16, lir-1, F13A2.10, clc-2, nsy-4, nhr-154, dre-1, mdss-1, rig-4, ZC443.4, cutl-29, cdh-3, blmp-1, mab-20, skr-21, T10B10.8, col-98, T23F11.4, ceh-43, set-20, B0228.1, C06E7.4,
cyk-1, F49C5.12, gpx-3, dap-1, cutl-16, bah-1, ZK512.1, C47F8.1, C09F12.2, C32B5.6, srlf-31, scly-1, T09B9.1, egl-26, ZC449.5, fbxb-7, C01G10.4, Y52B11A.12, Y50D7A.10, unc-39, ras-1, wrk-1, lin-42, F52C9.5, F36A2.10,
aqp-6, F53A2.1, R07D5.2, memo-1, slt-1, acl-11, par-3, ceh-30, cpg-20, F21A3.3, M01H9.5, C34C12.6, nlg-1, lat-1, bam-2, cutl-24, gly-6, C14H10.2, vab-3, nhr-35, cutl-3, Y22D7AL.6, fbxb-101, C48B4.13, hot-6,
F48C5.2, ethe-1, fbxo-11.2, ceh-8, R11G1.2, T01D3.3, crb-1, egl-1, uig-1, hst-3.1, C24H10.3, ddo-3, F59F5.7, Y110A2AL.4, fbxb-2, kvs-2, tth-1, mab-31, C11H1.7, let-413, Y71A12B.15, gpx-5, hhat-2, T03D8.6, C14A4.13,
F23F1.4, fbxb-56, T07A5.1, C54D10.10, ceh-31, ntl-2.2, F13E9.11, F49F1.7, F21G4.1, unc-129, cutl-20, mls-2, sssh-1, Y105C5A.1268, C07A9.13, K02E10.6, F59B2.8, F48G7.4, zig-8, Y38H6A.5, dpy-10, W03G11.4, C01G10.15, fah-1, F56C4.1,
B0198.3, lron-11, skpo-3, F53A10.2, R11G1.7, inx-5, nape-2, mua-3, F07C6.4, msa-1, ten-1, C29F7.3, ncx-3, ral-1, B0353.1, Y51A2A.16, Y65A5A.1, sox-2, Y50E8A.1, R03H10.2, gadr-5, K12G11.6, F35D2.3, lgl-1, Y43F4A.1,
cutl-9, hmbx-1, F58H1.5, clp-10, meg-4, lim-7, R12C12.5, C32B5.18, gtnt-51, gln-6, F34H10.3, T02G5.14, C29E4.15, Y52B11A.20, inx-13, ver-3, chdp-1, C17G1.5, mes-1, aff-1, mex-3, elt-6, fkb-7, R09A8.5, sax-3,
coh-1, dlg-1, zmp-5, vab-1, B0395.3, par-1, gcy-22, F32D1.3, cutl-21, nhr-11, R05G6.10, clc-5, C05D9.4, tol-1, srx-76, ced-6, C46H3.2, ptr-9, skat-1, Y11D7A.3, ptr-22, cutl-23, glam-5, aqp-2, exc-7,
spi-1, dep-1, gfi-2, W08A12.3, cal-5, F15B9.11, magu-2, ifbp-1, F21D5.9, lpr-6, hbl-1, lpr-3, K08E5.5, mec-8, atn-1, C07A9.5, cyp-33A1, T02E1.8, lin-26, magi-1, ptr-15, C33D9.13, egl-38, fhod-1, hil-7,
F56C11.5, flp-15, txbp-3, Y40A1A.3, nrf-6, nrfl-1, chtl-1, Y41D4A.3, phlp-2, ugt-59, nhr-221, magu-3, T19A6.1, idpp-15, C07G1.15, C02F12.8, bed-3, igcm-3, fkh-6, kup-1, Y105E8A.1, peb-1, F57F5.3, spr-1, pdi-2,
Y51A2D.21, prkl-1, ZK856.7, aat-3, lit-1, shn-1, inx-12, fbxc-40, clc-8, hmr-1, ztf-29, cyp-43A1, F59E11.7, egl-18, nhr-25, pros-1, vav-1, Y37A1A.4, ugt-50, C33D9.6, kel-8, C13G3.1, nhr-23, dhs-27, C05B5.4,
spig-17, spp-24, R05D3.9, igcm-1, myrf-1, col-150, cdh-1, lin-33, set-15, nssp-35, cpn-1, T23B3.2, pac-1, clec-266, cutl-28, T04G9.4, dis-3, zig-10, W04A8.4, ndg-4, D1046.16, hrg-1, T04F8.9

Structure: amphid socket cell
epithelial support cell of the amphid sensilla.
Identifier: WBbt:0008379
Parent terms: is a socket cell
Child terms with annotated genes: AMsoR (326); AMsoL (443)
